microRNA set: RPL29
Species: Homo sapiens
Database: miEAA, miRTarBase mature

microRNAs (8):
- hsa-miR-92a-1-5p
- hsa-miR-760
- hsa-miR-186-5p
- hsa-miR-125b-5p
- hsa-miR-652-3p
- hsa-miR-615-3p
- hsa-miR-1914-5p
- hsa-miR-331-3p
